Compound: SAFINAMIDE
Species: Homo sapiens
Database: DGIdb

Targets (15):
- SCN5A (sodium voltage-gated channel alpha subunit 5): TdgClinicalTrial
- SCN11A (sodium voltage-gated channel alpha subunit 11): TdgClinicalTrial
- SCN7A (sodium voltage-gated channel alpha subunit 7): TdgClinicalTrial
- SCN3A (sodium voltage-gated channel alpha subunit 3): TdgClinicalTrial
- CACNA2D2 (calcium voltage-gated channel auxiliary subunit alpha2delta 2): TdgClinicalTrial
- CACNA2D1 (calcium voltage-gated channel auxiliary subunit alpha2delta 1): TdgClinicalTrial
- SCN2A (sodium voltage-gated channel alpha subunit 2): TdgClinicalTrial
- SCN4A (sodium voltage-gated channel alpha subunit 4): TdgClinicalTrial
- SCN8A (sodium voltage-gated channel alpha subunit 8): TdgClinicalTrial
- CACNA1B (calcium voltage-gated channel subunit alpha1 B): TdgClinicalTrial
- CACNB3 (calcium voltage-gated channel auxiliary subunit beta 3): TdgClinicalTrial
- CACNB4 (calcium voltage-gated channel auxiliary subunit beta 4): TdgClinicalTrial
- SCN9A (sodium voltage-gated channel alpha subunit 9): TdgClinicalTrial
- MAOB (monoamine oxidase B): inhibitor; ChEMBL, DTC, GuideToPharmacology, TdgClinicalTrial
- SCN1A (sodium voltage-gated channel alpha subunit 1): TdgClinicalTrial
